Gene set: ap-2 adaptor complex binding
Species: Homo sapiens
Database: Harmonizome dataset GO Molecular Function Annotations 2015
Description: Interacting selectively and non-covalently with the AP-2 adaptor complex. The AP-2 adaptor complex is a heterotetrameric AP-type membrane coat adaptor complex that consists of alpha, beta2, mu2 and sigma2 subunits and links clathrin to the membrane surface of a vesicle. In at least humans, the AP-2 complex can be heterogeneric due to the existence of multiple subunit isoforms encoded by different alpha genes (alphaA and alphaC). (Gene Ontology, GO_0035612)
Link: http://amigo.geneontology.org/amigo/term/GO:0035612
Set type: molecular function

Genes (8):
AAK1, OTOF, RAB32, TBC1D5, RAB38, LDLRAP1, DAB2, FCHO1
